Gene set: GOBP_DNA_REPLICATION_SYNTHESIS_OF_PRIMER
Species: Mus musculus
Database: MSigDB 2026.2.Mm, GO biological process
Description: DNA replication, synthesis of primer
Exact source: GO:0006269

Members (6):
- Primpol (primase and polymerase (DNA-directed))
- Pola2 (polymerase (DNA directed), alpha 2)
- Prim1 (DNA primase, p49 subunit)
- Helb (helicase (DNA) B)
- Pola1 (polymerase (DNA directed), alpha 1)
- Prim2 (DNA primase, p58 subunit)
